cellular response to rapamycin (GO:0072752)
Homo sapiens, miEAA, GO Annotations indirect mature

microRNAs (143):
- hsa-let-7a-5p
- hsa-let-7b-5p
- hsa-let-7f-5p
- hsa-miR-1-3p
- hsa-miR-106a-3p
- hsa-miR-1207-5p
- hsa-miR-1226-5p
- hsa-miR-124-3p
- hsa-miR-1277-5p
- hsa-miR-128-3p
- hsa-miR-129-1-3p
- hsa-miR-129-2-3p
- hsa-miR-1301-3p
- hsa-miR-134-5p
- hsa-miR-1343-3p
- hsa-miR-1343-5p
- hsa-miR-140-5p
- hsa-miR-155-5p
- hsa-miR-16-5p
- hsa-miR-17-5p
- hsa-miR-183-5p
- hsa-miR-190a-3p
- hsa-miR-1914-3p
- hsa-miR-210-5p
- hsa-miR-24-1-5p
- hsa-miR-24-2-5p
- hsa-miR-2467-3p
- hsa-miR-26a-5p
- hsa-miR-26b-5p
- hsa-miR-296-3p
- hsa-miR-3074-5p
- hsa-miR-30a-5p
- hsa-miR-30b-5p
- hsa-miR-30c-5p
- hsa-miR-30d-5p
- hsa-miR-30e-5p
- hsa-miR-3124-3p
- hsa-miR-3144-5p
- hsa-miR-3158-5p
- hsa-miR-3163
- hsa-miR-3184-5p
- hsa-miR-3191-3p
- hsa-miR-320b
- hsa-miR-34a-5p
- hsa-miR-3529-3p
- hsa-miR-3609
- hsa-miR-3611
- hsa-miR-3616-5p
- hsa-miR-3678-3p
- hsa-miR-3680-3p
- hsa-miR-374a-5p
- hsa-miR-3924
- hsa-miR-410-3p
- hsa-miR-423-5p
- hsa-miR-4278
- hsa-miR-4446-3p
- hsa-miR-4446-5p
- hsa-miR-4490
- hsa-miR-4495
- hsa-miR-450b-5p
- hsa-miR-4651
- hsa-miR-4652-5p
- hsa-miR-4661-5p
- hsa-miR-4687-5p
- hsa-miR-4699-5p
- hsa-miR-4716-3p
- hsa-miR-4722-5p
- hsa-miR-4723-5p
- hsa-miR-4763-3p
- hsa-miR-4765
- hsa-miR-4795-5p
- hsa-miR-484
- hsa-miR-488-5p
- hsa-miR-491-5p
- hsa-miR-5011-5p
- hsa-miR-503-5p
- hsa-miR-5047
- hsa-miR-507
- hsa-miR-5194
- hsa-miR-548a-3p
- hsa-miR-548ah-5p
- hsa-miR-548ar-3p
- hsa-miR-548az-3p
- hsa-miR-548c-3p
- hsa-miR-548e-3p
- hsa-miR-548e-5p
- hsa-miR-548f-3p
- hsa-miR-557
- hsa-miR-5582-3p
- hsa-miR-5586-3p
- hsa-miR-5698
- hsa-miR-573
- hsa-miR-606
- hsa-miR-608
- hsa-miR-6081
- hsa-miR-6132
- hsa-miR-615-3p
- hsa-miR-6165
- hsa-miR-642a-5p
- hsa-miR-655-5p
- hsa-miR-6721-5p
- hsa-miR-6734-5p
- hsa-miR-6738-5p
- hsa-miR-6740-3p
- hsa-miR-6753-5p
- hsa-miR-6756-5p
- hsa-miR-6766-5p
- hsa-miR-6779-3p
- hsa-miR-6782-5p
- hsa-miR-6783-3p
- hsa-miR-6789-5p
- hsa-miR-6794-5p
- hsa-miR-6810-5p
- hsa-miR-6817-3p
- hsa-miR-6819-3p
- hsa-miR-6823-5p
- hsa-miR-6824-5p
- hsa-miR-6829-5p
- hsa-miR-6830-3p
- hsa-miR-6834-5p
- hsa-miR-6836-5p
- hsa-miR-6860
- hsa-miR-6870-5p
- hsa-miR-6873-3p
- hsa-miR-6877-3p
- hsa-miR-6895-3p
- hsa-miR-7110-3p
- hsa-miR-7111-5p
- hsa-miR-7112-5p
- hsa-miR-7152-5p
- hsa-miR-7156-3p
- hsa-miR-744-5p
- hsa-miR-759
- hsa-miR-7844-5p
- hsa-miR-7976
- hsa-miR-8062
- hsa-miR-874-5p
- hsa-miR-877-3p
- hsa-miR-877-5p
- hsa-miR-92a-2-5p
- hsa-miR-92a-3p
- hsa-miR-92b-5p
- hsa-miR-939-5p
